# Cyclopia

Organism: Homo sapiens
Source: Human Phenotype Ontology gene annotations

Cyclopia is a congenital abnormality in which there is only one eye. That eye is centrally placed in the area normally occupied by the root of the nose.

Genes with this phenotype in their diseases (23):
- CDON (cell adhesion associated, oncogene regulated): Microform holoprosencephaly (ORPHA:280200, occasional); Semilobar holoprosencephaly (ORPHA:220386, occasional); Midline interhemispheric variant of holoprosencephaly (ORPHA:93926, occasional); 2 more
- CRIPTO (cripto, EGF-CFC family member): Microform holoprosencephaly (ORPHA:280200, occasional); Semilobar holoprosencephaly (ORPHA:220386, occasional); Midline interhemispheric variant of holoprosencephaly (ORPHA:93926, occasional); 2 more
- DISP1 (dispatched RND transporter family member 1): Microform holoprosencephaly (ORPHA:280200, occasional); Semilobar holoprosencephaly (ORPHA:220386, occasional); Midline interhemispheric variant of holoprosencephaly (ORPHA:93926, occasional); 2 more
- DLL1 (delta like canonical Notch ligand 1): Microform holoprosencephaly (ORPHA:280200, occasional); Semilobar holoprosencephaly (ORPHA:220386, occasional); Midline interhemispheric variant of holoprosencephaly (ORPHA:93926, occasional); 2 more
- FGF8 (fibroblast growth factor 8): Microform holoprosencephaly (ORPHA:280200, occasional); Semilobar holoprosencephaly (ORPHA:220386, occasional); Midline interhemispheric variant of holoprosencephaly (ORPHA:93926, occasional); 2 more
- FGFR1 (fibroblast growth factor receptor 1): Microform holoprosencephaly (ORPHA:280200, occasional); Semilobar holoprosencephaly (ORPHA:220386, occasional); Lobar holoprosencephaly (ORPHA:93924, very rare)
- FOXH1 (forkhead box H1): Microform holoprosencephaly (ORPHA:280200, occasional); Semilobar holoprosencephaly (ORPHA:220386, occasional); Midline interhemispheric variant of holoprosencephaly (ORPHA:93926, occasional); 2 more
- GAS1 (growth arrest specific 1): Microform holoprosencephaly (ORPHA:280200, occasional); Semilobar holoprosencephaly (ORPHA:220386, occasional); Midline interhemispheric variant of holoprosencephaly (ORPHA:93926, occasional); 2 more
- GLI2 (GLI family zinc finger 2): Microform holoprosencephaly (ORPHA:280200, occasional); Semilobar holoprosencephaly (ORPHA:220386, occasional); Midline interhemispheric variant of holoprosencephaly (ORPHA:93926, occasional); 2 more
- NODAL (nodal growth differentiation factor): Microform holoprosencephaly (ORPHA:280200, occasional); Semilobar holoprosencephaly (ORPHA:220386, occasional); Midline interhemispheric variant of holoprosencephaly (ORPHA:93926, occasional); 2 more
- OTX2 (orthodenticle homeobox 2): Agnathia-holoprosencephaly-situs inversus syndrome (ORPHA:990, very frequent)
- PLCH1 (phospholipase C eta 1): holoprosencephaly 14 (OMIM:619895, 2/4); Alobar holoprosencephaly (ORPHA:93925, occasional)
- PRRX1 (paired related homeobox 1): Agnathia-holoprosencephaly-situs inversus syndrome (ORPHA:990, very frequent)
- PTCH1 (patched 1): Microform holoprosencephaly (ORPHA:280200, occasional); Semilobar holoprosencephaly (ORPHA:220386, occasional); Midline interhemispheric variant of holoprosencephaly (ORPHA:93926, occasional); 2 more
- SHH (sonic hedgehog signaling molecule): holoprosencephaly 3 (OMIM:142945); Microform holoprosencephaly (ORPHA:280200, occasional); Semilobar holoprosencephaly (ORPHA:220386, occasional); 4 more
- SIX3 (SIX homeobox 3): Microform holoprosencephaly (ORPHA:280200, occasional); Semilobar holoprosencephaly (ORPHA:220386, occasional); Midline interhemispheric variant of holoprosencephaly (ORPHA:93926, occasional); 3 more
- SMC1A (structural maintenance of chromosomes 1A): Semilobar holoprosencephaly (ORPHA:220386, occasional)
- STAG2 (STAG2 cohesin complex component): Holoprosencephaly 13, X-linked (OMIM:301043, 1/12); Semilobar holoprosencephaly (ORPHA:220386, occasional); Alobar holoprosencephaly (ORPHA:93925, occasional)
- STIL (STIL centriolar assembly protein): Semilobar holoprosencephaly (ORPHA:220386, occasional); Midline interhemispheric variant of holoprosencephaly (ORPHA:93926, occasional); Lobar holoprosencephaly (ORPHA:93924, very rare); 1 more
- SUFU (SUFU negative regulator of hedgehog signaling): Microform holoprosencephaly (ORPHA:280200, occasional)
- TBC1D32 (TBC1 domain family member 32): Alsahan-Harris syndrome (OMIM:621307, 1/8)
- TGIF1 (TGFB induced factor homeobox 1): Microform holoprosencephaly (ORPHA:280200, occasional); Semilobar holoprosencephaly (ORPHA:220386, occasional); Midline interhemispheric variant of holoprosencephaly (ORPHA:93926, occasional); 2 more
- ZIC2 (Zic family zinc finger 2): Microform holoprosencephaly (ORPHA:280200, occasional); Semilobar holoprosencephaly (ORPHA:220386, occasional); Midline interhemispheric variant of holoprosencephaly (ORPHA:93926, occasional); 2 more

Identifier: HP:0009914
Synonyms: Cyclops eye; Single central eye
Parent terms: is a Abnormality of globe location
